# D-ribose metabolic process

Organism: Canis lupus familiaris
Source: Gene Ontology annotations
Aspect: biological process
Evidence codes: IBA biological aspect of ancestor; IEA electronic annotation

The chemical reactions and pathways involving D-ribose (ribo-pentose). As beta-D-ribofuranose, D-ribose forms the glycose group of all ribonucleosides, ribonucleotides and ribonucleic acids, and also of ribose phosphates, various glycosides, some coenzymes and some forms of vitamin B12.

Genes annotated directly (2):
- RPIA (ribose 5-phosphate isomerase A): involved in, IBA; IEA
- RBKS (ribokinase): involved in, IEA

Identifier: GO:0006014
Synonyms: D-ribose metabolism
Parent terms: is a pentose metabolic process
Child terms with annotated genes: D-ribose catabolic process (1)
